Organism: Homo sapiens
Source: ChEA3 tissue library, retina
Content: genes co-expressed with the factor in samples of this tissue

Co-expressed genes (300):
IFNWP19, CDC42EP3, ALX1, SFRP1, PCNPP3, HTATSF1P2, IFNA1, RP11-373E16.1, MMP2, LPCAT2, RP11-100G15.7, CGB8, ARTN, UCN2, NRP1, NRGN, INHBA, RUNX2, PCDHGA11, ANXA2, ERLIN1, MYOF, CFAP45, SHOX2, STC2,
GLIS1, KCNIP3, SLC20A1, RARG, TMEM233, FOSL1, CPA3, CMKLR2, NMT2, AMIGO2, ADAMTSL1, ALG1L6P, RP11-864G5.1, VPS26A, MSRB3, AXL, HEXIM1, DCBLD1, RP11-1070B7.2, MAMSTR, S100A16, CBR3, FLOT1, VEGFC, PSMD4P1,
HSF2BP, FMNL1, RIN1, SH2B3, SPOCK1, ATP8B1, FOXD1, NR2F1, CSF1, TRAM2, BAG3, PRSS23, DNMBP, CALHM2, CCBE1, C12orf75, DYSF, TMEM171, EMP3, IFNE, PRR16, STEAP1, CTB-60B18.15, MLPH, TLR4,
GJD3, GLIPR1, SIX1, COL13A1, PCED1B, RAB27B, ANO10, XKR3, ARL4C, ABC13-48559800H2.1, ELK3, VCL, PHLDA2, ANTXR2, CCNJL, CAPN2, ARHGAP18, ITGB1, SLC26A4, FAM167A, NHERF2, FOXA1, S100A3, RHBDF1, NR2F2,
C1QTNF2, FHL2, PHLDA1, CKLF-CMTM1, PLAC1, BMAL2, MT1E, BAX, CFL1, IKBKE, KLF2, CBLN3, SH3BP4, STAT6, FOXC2, DLG1, TNS2, CITED2, TAGLN2, NKX2-5, FOXM1, CORO1C, SYNJ2, LMNA, NIBAN2,
MTX1LP, PLEKHN1, DRAP1, VAMP5, EDEM1, MTMR11, CAV1, SDC1, ANKRD1, IGKV1OR-2, CUL4B, NMI, ITGA5, MT2A, MEMO1P1, CATSPERQ, RPS6KA2, GLTP, STEAP1B, TRIM8, CCDC190, STK17A, UBA7, VIM, RP11-686D22.3,
TAX1BP3, TGFB1I1, GCNT1, ADRA1B, CTB-60B18.6, STEAP3, WWC3, PDLIM7, STBD1, SRSF9P1, LGALS1, LRRC8E, ULBP2, CSPG4, RP11-5A19.5, KCNN4, RP11-989E6.13, IGFBP6, PTPN22, SH2D1B, C11orf68, CCDC9B, PML, PIP4K2A, NT5E,
RP13-128O4.3, EVI2A, ZNF703, SYNC, TNFRSF1A, TWIST2, VEPH1, RASA3, ADGRL4, TPM4, WNT10B, TM4SF1, CCDC85B, DOK1, TOR4A, ITPKA, PLCB3, RGS4, GATA3, AC234582.2, TWIST1, ISM1, FXYD5, FOXS1, CLMP,
ADK, RP11-350J20.9, FAH, TFDP1, WNT5B, FHOD1, ACTN4, GBP3, CREB3L2, SH3RF1, YY2, FRMD6, ETHE1, POGLUT3, CD58, QSOX1, TMEM71, HTR1D, TNFRSF11A, FHL3, GPAT3, PXN, CD151, KCNK2, MYLK2,
RRS1, LOC440461, KLHL4, CLCF1, RP11-529A4.4, NACC1, TMEM255B, GOLGA8H, RP11-603B24.2, PDCD1LG2, GNAI2, GPR176, PYROXD2, UGCG, CMTM7, RP11-550F7.1, TICAM2, SYCE2, GGN, MMP14, HOXD12, KCTD4, RP11-564P9.1, REEP3, RALB,
UGDH, DAMA-236L13.20, WSB2, FAM114A1, RP11-598D12.4, SRPX, SZRD1, CCR7, RAB10, CMTM6, CTXN1, DAB2, EHD2, PDLIM1P4, SERINC2, AGTR1, MGAT5B, IFIT3, MYL6, PMS2P10, GAS6, C1QTNF9B, ZCCHC24, SNRPEP4, PABPC4,
FTH1P15, HPCAL1, ADAM12, CYP2F2P, TOMM34, ACTR2, FAP, PCDHGC5, FAM20C, TLN1, ANXA1, AL022067.1, RPS26P6, RP11-761N21.2, KLHL5, ADAM9, SLC29A1, DCBLD2, RHOA, CTTN, LXN, CHRDL1, CPOX, CAVIN1, PLIN3

Transcription factor: NKX3-2 (NK3 homeobox 2)
